Organism: Mus musculus
Source: CellMarker 2.0
Tissue: Tongue
Condition: Oral Squamous Cell Carcinoma

Marker genes (1):
- KT-14: experiment (PMID 34759321)

Cell type: Epithelial cell, Tongue, Oral Squamous Cell Carcinoma
Cell Ontology: CL:0000066
Papers: Dietary palmitic acid promotes a prometastatic memory via Schwann cells. Nature 2021 (PMID 34759321)
